# PD089534

Organism: Homo sapiens
Source: Probes & Drugs

Targets (4):
- PGR (progesterone receptor): biochemical pActivity 5.62
- AR (androgen receptor): biochemical pActivity 5.19
- NR3C1 (nuclear receptor subfamily 3 group C member 1): biochemical pActivity 7.99
- NR3C2 (nuclear receptor subfamily 3 group C member 2): biochemical pActivity 5.2
